autosomal recessive distal hereditary motor neuronopathy 7
Xenopus tropicalis, Alliance of Genome Resources disease annotations

An autosomal recessive distal hereditary motor neuronopathy characterized by onset of lower leg weakness in the first decade and that has material basis in homozygous or compound heterozygous mutation in the VWA1 gene on chromosome 1p36.

Identifier: DOID:0081426
Synonyms: distal hereditary motor neuropathy, autosomal recessive 7; hereditary motor neuropathy with myopathic features; HMNMYO; HMNR7
Parent terms: is a autosomal recessive distal hereditary motor neuronopathy; is a muscular dystrophy
Evidence codes: IEA electronic annotation

Associated genes (1):
- vwa1 (von Willebrand factor A domain containing 1): implicated via orthology, IEA based on VWA1 (Hsa)
